chromatin maintenance (GO:0070827)
Drosophila melanogaster, FlyEnrichr library GO Biological Process GeneRIF

Set type: genes linked to the term through PubMed papers that mention both

Genes (15):
asf1, bam, BigH1, dlp, Dref, esg, fkh, His1:CG31617, His3.3A, mir-34, piwi, polybromo, pros, sc, tara
